Organism: Homo sapiens
Source: Harmonizome dataset GlyGen Glycosylated Proteins
Set type: glycan
Association: protein-ligand (chemical) associations curated from protein association studies
Measurement: association by literature curation

Genes (58):
A1BG ACE2 AFM AGT AHSG APOB APOH AZGP1 BTN1A1 C1R C4A C4B C6 CD14 CD40LG CFH CGA CLU CP F11 F2 F3 F7 FGB FN1
HP HPX IGHA1 IGHA2 IGHE IGHG1 IGHG2 IGHG3 IGHG4 ITIH1 ITIH2 ITIH4 JCHAIN KLK3 KLKB1 KNG1 LCP1 LRG1 LTF NRG1 ORM1 PGLYRP2 PIGR PON1 PROC
SERPINA1 SERPINA3 SERPINA6 SERPINC1 SERPIND1 SERPING1 TGOLN2 VTN

Gene list: G42358LZ
Link: https://glygen.org/glycan/G42358LZ
